Organism: Homo sapiens
Source: DGIdb

Targets (32):
- GATA3 (GATA binding protein 3): PharmGKB
- ACHE (acetylcholinesterase (Yt blood group)): NCI
- NAT1 (N-acetyltransferase 1): PharmGKB
- HPGD (15-hydroxyprostaglandin dehydrogenase): DTC
- NUDT15 (nudix hydrolase 15): CIViC, FDA
- NT5C2 (5'-nucleotidase, cytosolic II): CIViC
- DOK5 (docking protein 5): PharmGKB
- XDH (xanthine dehydrogenase): PharmGKB
- EHMT2 (euchromatic histone lysine methyltransferase 2): DTC
- NFE2L2 (NFE2 like bZIP transcription factor 2): DTC
- IGHMBP2 (immunoglobulin mu DNA binding protein 2): PharmGKB
- IMPDH1 (inosine monophosphate dehydrogenase 1): inhibitor; ChEMBL, GuideToPharmacology, PharmGKB
- AR (androgen receptor): DTC
- IMPDH2 (inosine monophosphate dehydrogenase 2): inhibitor; ChEMBL, GuideToPharmacology
- CPT1A (carnitine palmitoyltransferase 1A): PharmGKB
- PNPLA3 (patatin like domain 3, 1-acylglycerol-3-phosphate O-acyltransferase): PharmGKB
- LINC00251 (long independently transcribed non-coding RNA 251): PharmGKB
- KDM4A (lysine demethylase 4A): DTC
- TPM3 (tropomyosin 3): NCI
- ABCC4 (ATP binding cassette subfamily C member 4 (PEL blood group)): NCI, PharmGKB
- IDH1 (isocitrate dehydrogenase (NADP(+)) 1): DTC
- SLC28A3 (solute carrier family 28 member 3): PharmGKB
- BMP7 (bone morphogenetic protein 7): PharmGKB
- MGMT (O-6-methylguanine-DNA methyltransferase): NCI
- PAX8 (paired box 8): DTC
- HBB (hemoglobin subunit beta): DTC
- PRPS1 (phosphoribosyl pyrophosphate synthetase 1): CIViC
- MYC (MYC proto-oncogene, bHLH transcription factor): NCI
- UGT1A1 (UDP glucuronosyltransferase family 1 member A1): PharmGKB
- TPMT (thiopurine S-methyltransferase): CGI, FDA
- GDA (guanine deaminase): NCI
- GGH (gamma-glutamyl hydrolase): NCI

Compound: THIOGUANINE
